Organism: Homo sapiens
Source: Harmonizome dataset NURSA Protein Complexes
Set type: protein complex
Association: protein-protein complex associations by identification of protein in complex recovered using IP-MS
Measurement: protein complex by immuno-precipitation followed by mass spectrometry

Genes (158):
ACACB, ACTG1, ACTG2, ACTL6A, ANLN, ANXA2, ARHGAP9, BAG6, CALML5, CALML6, CAPG, CCAR2, CCDC125, CCT4, CCT8, CDC42EP4, CEP97, CHTF18, CIBAR2, CKAP5, CLTC, CMAS, CPSF1, CRYZL1, CSTA,
DDX17, DDX39A, DDX47, DEK, DSG1, DSP, EEF1A1, EEF1A2, EFTUD2, EIF4A3, ENO1, ENO3, EXOSC2, FABP5, FASN, FHL3, FLG, FLNA, GAPDH, GATD1, GCN1, GPI, GTF2I, GTF2IRD2B, HDAC1,
HMBOX1, HNRNPD, HNRNPK, HNRNPU, HRNR, HSP90AA1, HSP90AB1, HSPA1B, HSPA1L, HSPA2, HSPA5, HSPA8, HSPB1, HSPH1, IGFBP3, INTS1, IPO7, IPO9, JUP, LDHA, LMNA, MAD1L1, MAT2B, MATR3, MIDEAS,
MKI67, MRE11, MSH2, MSH6, MTREX, NACA, NAT10, NCOA6, NDRG1, NONO, NOP2, NPM1, NR2F6, NUMA1, OGT, PARP1, PCBP1, PCBP2, PCMT1, PKP1, PLEKHG4B, POLR1A, POLR1B, POLR1E, PPIB,
PPP1CB, PPP1R21, PRDX1, PRDX6, PRPF19, PSME3, PTBP1, RAB33B, RAD50, RAN, RAVER1, RBM25, REV1, RFC3, RFC4, RFC5, RIF1, RPA2, RPL10A, RPS3A, RUVBL1, RUVBL2, S100A7, SEPTIN8, SERPINB12,
SFPQ, SLX9, SMARCA5, SMARCC2, SPTBN1, STK25, SYT3, TARDBP, TCF20, TCOF1, TCP1, TOP2A, TOP3B, TPI1, TPR, TRIP13, TUBA1C, TUBA3E, TUBB, TUBB2A, TUBB4B, TUBB6, TUBB7P, UBA1, UBA52,
UBE2S, USH2A, XRCC5, XRCC6, YWHAE, ZFC3H1, ZNF833P, ZSWIM3

Gene set: BL480 (UBE3A)
